Organism: Rattus norvegicus
Source: Gene Ontology annotations
Aspect: molecular function
Evidence codes: IBA biological aspect of ancestor; IDA direct assay; IEA electronic annotation; ISO sequence orthology

Genes annotated directly (3):
- Snf8 (SNF8 subunit of ESCRT-II): enables, IEA; ISO
- Nalf1: enables, IBA; IEA; ISO
- Cnih3 (cornichon family AMPA receptor auxiliary protein 3): enables, IDA PMID:19265014

Genes annotated directly: enables, IBA (7):
- Cacng2
- Cacng3
- Cacng4
- Cacng5
- Cacng7
- Cacng8
- Nalf2

Further genes annotated to more specific terms (176):
Tspan13, Cav3, Grm2, Rem1, Cav1, Kcnmb4, Kcne4, Sumo1, Bcl2, Fxyd7, Sgk1, Stoml1, Stk39, Kcna5, Gnao1, Actn2, Nherf1, Cacna2d2, Chrna7, Sclt1, Cacng1, Kcnip2, Pcsk9, Adrb2, Lamp2,
Kcnv2, Kcnip3, Stim1, Kcnip4, Kcnmb2, Fkbp1b, Stimate, Micu1, Stx1a, Kcng2, Atp2a2, Lrrc55, Sting1, Tnni3, Cacnb2, Gpld1, Arfgap2, Wnk3, Fgf13, Fhl1, Pias3, Rack1, Sgk3, Cabp4, Kcne5,
Amigo1, Cacnb4, Lamp1, Scn3b, Akap9, Gem, Akt1, Tmc7, Kcns3, Cftr, Kcns2, Prkcz, Kcng4, Calm1, Unc93a, Alox15, Kcnip1, Prss8, Glrx, Stim2, Wnk4, Rangrf, Scn1b, Gstm7, Fxyd3,
Itpr1, Stoml3, Lrrc38, Slc30a1, Prkcb, Bsnd, Kcnmb3, Camk2d, Kcne3, Kcns1, Ano9, Gpd1l, Wwp2, Cacnb1, Lrrc52, Nedd4, Kcnf1, Kcne2, Oxsr1, Lrrc26, Nedd4l, Fxyd6, Nrxn2, Pacsin3, Cacnb3,
Stac2, Kcnmb1, Kcnab2, Ywhah, Kcnb1, Gnb3, Ywhae, Slc5a3, Fgf12, Rrad, Fxyd4, Kcng3, Ank2, Rem2, Kcnb2, Snta1, Ensa, Kcnv1, Calm3, Cabp1, Calm2, Dlg1, Pde4b, Nrxn3, Gnb2,
Kcng1, Kcnab3, Cacng6, Mcub, Tmprss3, Cacna2d3, Hpcal4, Slc15a1, Cachd1, Fxyd2, Tmem168, Arpp19, Lrg1, Fkbp1a, Ptpn3, Prkg1, Stom, Fgf14, Gnb1, Sgk2, Grm3, Prkaca, Scn2b, Rasa3, Prkacb,
Atp2a3, Prss30, Abcc9, Nrxn1, Fgf11, Nos1, Lynx1, Dpp6, Kcne1, Gstm2, Cabp2, Fxyd5, Kcnab1, Clcn2, Wnk1, Pde4d, Ank3, Stac, Dpp10, Scn4b, Commd1, Flna, Grm7, Stac3, Fxyd1,
Agt

GO term: channel regulator activity
Binds to and modulates the activity of a channel. A channel catalyzes energy-independent facilitated diffusion, mediated by passage of a solute through a transmembrane aqueous pore or channel.
Identifier: GO:0016247
Parent terms: is a transporter regulator activity
Child terms with annotated genes: channel inhibitor activity (46); channel activator activity (20); ion channel regulator activity (174)
